# regulation of tocopherol cyclase activity

Organism: Arabidopsis thaliana
Source: Gene Ontology annotations
Aspect: biological process
Evidence codes: IDA direct assay

Any process that modulates the frequency, rate or extent of tocopherol cyclase activity.

Genes annotated directly (1):
- ACDO1 (Protein kinase superfamily protein): involved in, IDA PMID:24267661

Identifier: GO:1902171
Parent terms: is a regulation of catalytic activity
